CDCA4 (Homo sapiens): relations recorded in curated interaction databases

CDCA4 interacts with AIRIM (IntAct/BioGRID) [PMID 32296183]; BDH2 (IntAct/BioGRID) [PMID 28514442]; BFSP2 (IntAct/BioGRID) [PMID 32296183]; CPNE7 (IntAct/BioGRID) [PMID 28514442, 33961781]; CRYAA (IntAct) [PMID 32814053]; DOCK5 (IntAct) [PMID 19156129]; DOK5 (IntAct/BioGRID) [PMID 25814554]; ELAVL1 (BioGRID) [PMID 19322201]; ENKD1 (IntAct/BioGRID) [PMID 32296183]; F13A1 (IntAct) [PMID 32814053]; FAM222B (IntAct/BioGRID) [PMID 32296183]; FARS2 (IntAct/BioGRID) [PMID 32296183]; FNDC11 (IntAct/BioGRID) [PMID 32296183]; HNRNPU (IntAct/BioGRID) [PMID 26496610]; KAT2B (BioGRID) [PMID 17141982]; KDM1A (IntAct/BioGRID) [PMID 23455924]; KLHL42 (IntAct/BioGRID) [PMID 32296183]; LITAF (IntAct) [PMID 32814053]; MAP2K6 (BioGRID) [PMID 33961781]; MKRN3 (IntAct/BioGRID) [PMID 32296183]; NMNAT1 (IntAct/BioGRID) [PMID 28514442, 33961781]; PARD6B (IntAct/BioGRID) [PMID 32296183]; PPP2CA (IntAct/BioGRID) [PMID 28514442, 33961781]; PPP2CB (BioGRID) [PMID 33961781]; PPP2R1A (IntAct/BioGRID) [PMID 26496610, 28330616, 28514442, 33961781].
CDCA4 interacts with PPP2R1B (IntAct/BioGRID) [PMID 28514442, 33961781]; PPP2R2A (IntAct/BioGRID) [PMID 19156129, 26496610, 28330616, 33961781]; PPP2R2B (IntAct/BioGRID) [PMID 19156129, 28330616, 33961781]; PPP2R2C (IntAct/BioGRID) [PMID 19156129, 26186194, 28330616, 28514442, 33961781]; PPP2R2D (IntAct/BioGRID) [PMID 28330616, 28514442, 33961781]; PPP4C (BioGRID) [PMID 33961781]; PRMT6 (IntAct/BioGRID) [PMID 23455924]; PTOV1 (BioGRID) [PMID 33961781]; SEPHS1 (IntAct/BioGRID) [PMID 21516116]; SHC3 (IntAct/BioGRID) [PMID 32296183]; SUOX (IntAct/BioGRID) [PMID 32296183]; SUPT7L (BioGRID) [PMID 17141982]; SUV39H1 (IntAct/BioGRID) [PMID 23455924]; SUV39H2 (IntAct/BioGRID) [PMID 23455924]; TCAP (IntAct/BioGRID) [PMID 32296183]; TRIM28 (BioGRID) [PMID 17141982]; TXN2 (IntAct/BioGRID) [PMID 32296183]; XIAP (BioGRID) [PMID 25691055]; XPO1 (BioGRID) [PMID 17141982]; YPEL3 (BioGRID) [PMID 32296183]; ZNF451 (IntAct/BioGRID) [PMID 21516116]; ZNF547 (BioGRID) [PMID 33961781].